Organism: Homo sapiens
Source: GenCC gene-disease validity submissions

Genes (1):
- SLC2A1 (solute carrier family 2 member 1): definitive (autosomal dominant, ClinGen) PMID:2348864 PMID:2710134; strong (semidominant, PanelApp Australia) PMID:10980529 PMID:18451999

Disease: GLUT1 deficiency syndrome
Identifier: MONDO:0000188
